Gene list: PMC5815852-elife-30842-fig2-data2.xls-up To 90Mg kg-Unnamed 1
Species: Homo sapiens
Database: Enrichr library Rummagene signatures
Study: PMC5815852
Set type: gene sets mined from supplementary tables of open-access papers
Resource: https://rummagene.com/

Labelled up (140):
SLC41A2, SDHAF1, UGT2B15, CYB561, TPP1, USP41P, LGALS3BP, ALDH1A1, MTPN, UGT2B10, GADD45A, PPA1, H2AC8, GDF10, SERPIND1, UGT2B17, PDE6H, RNASE4, CCNG1, IFITM3, ARRDC3, PAH, H3-3A, SULT1A2, CXCL2,
RBP4, AS3MT, CXCL3, C8A, PARP16, MT2A, PLA2G12A, RTP3, CP, SOCS3, GSTA1, BTG1, LPAR6, NUAK2, PSMB10, IFIT3, UGT2B4, ORM1, NRBP2, PGRMC1, ASIC5, NOX4, TMEM25, ALDH6A1, H1-2,
LCN2, AKR1E2, NFKBIZ, F11, AP3M1, EXO5, LY6E, H2AC4, ORM2, UGT2B11, CXCL1, TDO2, UGT2B28, EPHX1, IRF1, ACOX2, TAX1BP1, ATP1B1, SHISA5, CDKN1A, IFIT2, PARP14, LBP, SULT1A1, SLC13A3,
H3-5, SAA4, EIF1AX, IRF7, TNFAIP2, HAO1, AGT, CNIH4, RETREG1, MAP3K1, VBP1, USP33, TFRC, F13B, SCARA5, VWA5A, CDO1, CMPK2, TP53INP1, CSAD, USP18, TMEM176A, SULT1A4, BCO1, MX1,
FMO5, COPS8, XDH, EIF1AY, UGT2B7, FKBP5, ID2, CALR, HMGN5, PSEN2, GSTA3, LIPA, ID3, SULT1A3, ZFP36L1, SLC50A1, PHLDA1, COX6C, GSTA2, PROX1, TSKU, CRP, UBA7, ATXN10, IFITM2,
PLCL2, F2R, SERINC3, DHX58, MT1X, NRN1, AAAS, MBL2, GSTA5, ADORA1, FFAR4, FOXQ1, MX2, ATP6V0E2, ST6GAL1
